ZBTB1 (zinc finger and BTB domain containing 1)
Homo sapiens, ChEA3 tissue library, breast

Content: genes co-expressed with the factor in samples of this tissue

Co-expressed genes (300):
HECTD1, MARCHF7, SOCS4, NRIP1, SP3, ZNF510, TOP2B, ZNF654, FHIP2A, RBAK, SETX, ZNF12, CCNT2, RANBP2, DNAJB14, ZNF627, CMTR2, ZMYM2, SPOPL, SCAF8, SNX14, C3orf38, KLHL28, ATG2B, UBR3,
ZFP62, SF3B1, ZBTB6, ERCC6L2, ZDHHC20, ZNF845, SACK1B, TBK1, PRKAR1A, DDX6, MAP4K3, MATR3, ZNF322, ZC3H11A, EMB, MAP3K2, CAND1, STAG1, MED13, ZNF75D, CCNT1, LTN1, ARHGAP12, DMXL1, SENP6,
MIER3, ZNF484, SEMA3C, ZNF254, AKAP11, ZNF443, DOP1A, LMBR1, NBN, DHX40, INTS2, ZBTB33, ZFYVE16, GPBP1, ZNF572, DMXL2, FEM1B, RNF139, ZNF140, SMARCA5, SCAMP1, TLK2, R3HCC1L, APPBP2, PPM1A,
INPP4B, SGMS1, MIB1, TSPYL1, ATAD2B, UBE4A, PDS5A, PGGT1B, RBM12B, EIF4B, DICER1, DNAJC13, ZNF184, WASHC4, PPP4R2, ZBTB26, ARID2, ATR, UBE2Q2, PPP1R15B, ZUP1, COG3, DDX3X, ZNF24, USP15,
AGGF1, BAG5, BCLAF1, RNF6, ZNF189, PPP6R3, LEMD3, TRPM7, ZNF267, KDM5B, SLC38A1, RPS6KB1, TRIQK, EIF2AK3, TMEM260, GNA13, WDR47, DCP2, SLC35F5, STAM2, EXOC1, FANCM, DPP8, ZBED6, PARG,
PLEKHF2, GAPVD1, ZNF146, NMD3, RLF, PIKFYVE, SPAST, ZFX, LYSMD3, RRN3, IREB2, ZNF518A, HELZ, SNX4, RBM45, TMEM184C, ZNF148, HNRNPH2, EPS15, BRWD1, ZBTB11, ASB7, ARPP19, EPB41L5, RC3H2,
BIRC6, AP4E1, FAM199X, RBM27, RNF13, MAPK6, DENND4C, LARP4, SMG8, LRBA, TRIP12, KIDINS220, FUBP1, RP3-382I10.7, MAP3K7, MORC3, TSTD2, TMED8, PSEN1, TAF7, CHD6, SCAF11, ATMIN, MOB1A, SIKE1,
STXBP5, TRIM37, B3GALNT1, LNX2, CREB1, CPNE3, ZNF138, DPY19L4, SPTSSB, CLTC, ZMYND11, BAZ1A, ZFP1, TOGARAM1, CGGBP1, HAPSTR1, CCDC47, WAPL, DCDC2, SUCO, PDIK1L, ARL5B, DIP2B, BRIP1, RALGAPA1,
STXBP3, USP32, ZNF217, GSKIP, SLC38A2, TBC1D23, CSDE1, MAN2A1, ZNF644, EFL1, PIK3R4, HNRNPLL, AP1G1, NRAS, TXNDC16, PCMTD2, SLC25A24, NRCAM, ELMOD2, KIAA0232, HEATR6, WDR33, ZNF680, MON2, RMP64,
PRPF39, MREG, ADAMTS19, ZNF410, TMX1, ZNF260, FAM13B, FAM171B, DYRK2, FNIP1, AQR, ANKIB1, NCOA3, SCYL2, SEL1L, SMARCAD1, ITGAV, USP34, SAMTOR, CHD8, TMCC1, STYX, TENT2, ZNF816, ATP11C,
MBTD1, OSBPL8, SLC35A1, PANK3, KDM6A, XPO1, AP5M1, ARHGAP5, GOLGA5, ZNF14, MED23, RPE, ASTE1, FAM106DP, SPTLC1, ACAP2, ZNF41, CCDC117, PCF11, UBR5, TASOR, LMBRD2, SOS2, NIPAL2, ATP9A,
TRAPPC8, ALG10, HIPK1, BAGE2, EXOC6, USPL1, SPPL2A, SLC39A9, GPHRB, ZBTB41, TWF1, VCPKMT, RAB5A, PPM1D, EPHA4, HMGN1, SNX13, JAK2, PRICKLE2, MBD4, ZFP90, PTPN13, IVNS1ABP, ERBIN, PHACTR2
